# Cancer cell, Brain, Type 2 Glioblastoma

Organism: Mus musculus
Source: CellMarker 2.0
Tissue: Brain
Condition: Type 2 Glioblastoma

Marker genes (3):
- Erbb3 (erb-b2 receptor tyrosine kinase 3): experiment (PMID 32649888)
- Fa2h (fatty acid 2-hydroxylase): experiment (PMID 32649888)
- Sox10 (SRY (sex determining region Y)-box 10): experiment (PMID 32649888)

Cell Ontology: CL:0001064
Papers: Cell Lineage-Based Stratification for Glioblastoma. Cancer cell 2020 (PMID 32649888)
